Gene class: Single cell expression cluster 71: Non-specific - Cardiac endocrine signaling & maintenanc
Species: Homo sapiens
Database: Human Protein Atlas

Genes (353):
ABHD14B, ABI2, ACE2, ACSM1, ACSM4, ACTMAP, AGAP2, AGBL3, AL161785.2, ALG1L2, ANGEL2, ANGPTL6, ANKUB1, AP4S1, APCDD1L, AQP11, ARHGAP11A-SCG5, ARHGEF39, ASB11, ATXN1L, B3GALT9, BCL6-AS1, BEAN1, BORCS8, BRD7,
BX004987.1, C11orf65, C12orf60, C2orf69, C3orf49, C4A, C5orf34, CARD14, CARMIL1, CCDC152, CCDC39, CCDC77, CCNC, CCNL2, CDAN1, CDC26, CDH23, CEMP1, CENPO, CENPP, CEP250, CERS5, CGGBP1, CHERP, CIZ1,
CLDN24, COG8, CPHXL, CPHXL2, CRHR2, CSTF3, CYREN, CYSLTR2, DAOA, DCLRE1B, DDHD2, DDIAS, DEFB124, DEPDC4, DHFR2, DMP1, DRG2, DSPP, DUS2, DUSP28, DUXB, EFCAB13, EFNA4-EFNA3, EIF4ENIF1, EMC1,
EME2, ENO3, ENO4, ENSG00000131152, ENSG00000173867, ENSG00000248751, ENSG00000251184, ENSG00000257390, ENSG00000260007, ENSG00000260537, ENSG00000260914, ENSG00000265118, ENSG00000267157, ENSG00000267360, ENSG00000268361, ENSG00000272104, ENSG00000279073, ENSG00000280778, ENSG00000282218, ENSG00000282278, ENSG00000283208, ENSG00000284512, ENSG00000286235, ENSG00000288671, ENSG00000289768,
ENSG00000290315, ERCC6L, ERI2, ERICH6B, F2RL2, FABP9, FADS2, FAM149B1, FAM227B, FAM228B, FAM76A, FERD3L, FIRRM, FRS3, FSIP1, FSIP2, GARS1, GCC1, GCNT7, GDPGP1, GEMIN2, GEMIN7, GFM2, GFRAL, GGPS1,
GJE1, GNB1L, GNPDA2, GPR152, HARBI1, HAUS7, HIBCH, HTR2B, IFIT5, IFNAR2-IL10RB, IFNK, IFT140, IGFALS, IL18BP, INKA2, INSL6, INSYN2A, INSYN2B, INTS4, KARS1, KDM4E, KHDC1, KHNYN, KLC4, KPNA5,
KRR1, LBHD1, LCTL, LDAH, LDLRAD2, LRRC18, LRTOMT, LTB4R2, LYG1, LYG2, LYSMD1, MED12L, METTL21A, MIP, MMACHC, MOCS1, MROH2B, MSC, MTERF4, MTREX, MUC3A, MYH13, MYH4, MYO1H, NCBP1,
NEIL1, NKIRAS1, NME6, NME9, NOP9, NPHP3-ACAD11, NPIPA9, NUDT17, NUTM2A, NUTM2B, NUTM2D, OGG1, OR10A2, OR10AD1, OR10G6, OR10G7, OR10G8, OR13C7, OR1J1, OR1K1, OR1L4, OR1L6, OR2A1, OR2AG1, OR4D5,
OR51Q1, OR52B6, OR52D1, OR6M1, OR6T1, OR9I1, OSGEPL1, OVOL2, P2RX3, PAQR3, PARG, PARP10, PAXIP1, PIGF, PLA2G5, PLCG1, PLET1, PMS1, POLR2B, POM121, POM121C, PPP1R37, PPP2R5D, PROX2, PRPS1,
PRRT3, PSMG4, PTRH2, PYDC5, QRFP, QTRT2, RAD9A, RASA1, RB1, RBM4B, REDIC1, RHNO1, RHOXF1P3, RHOXF2, RIPOR3, RMDN1, RMND1, RNF170, RSKR, RTL1, RUFY2, S100G, SCN10A, SCRN3, SCYL3,
SERHL2, SETD6, SHC4, SHOC1, SLC17A2, SLC17A3, SLC25A35, SLC26A1, SLC43A3, SLC60A2, SLC7A14, SMG7, SMIM12, SNX22, SNX32, SP2, SPATA1, SPC25, SPDYE1, SPDYE10, SPDYE12, SPDYE17, SPDYE2, SPDYE21, SPDYE3,
SPDYE5, SPDYE6, SPESP1, SPINT2, STAMBPL1, STAT6, STPG4, STRADA, SYN3, SZT2, TAC4, TADA1, TAF10, TAS2R40, TCHP, TECTA, TG, THBS4, THPO, THUMPD1, TLDC2, TMEM223, TNFSF12-TNFSF13, TRAF3IP2, TRGV1,
TRIM5, TRIM6-TRIM34, TRNT1, TRPA1, TSFM, TSHB, TSHR, TSPAN31, TSTD3P, TTI2, TUBGCP4, TWF2, TYW1, UBAP2L, UBE2D4, UCHL5, USHBP1, USP17L1, USP17L2, USP21, USP45, UTS2B, WDR12, XPA, XRCC3,
XRRA1, YARS2, ZBED8, ZC3HAV1L, ZFP69, ZKSCAN3, ZNF135, ZNF17, ZNF232, ZNF354C, ZNF445, ZNF490, ZNF565, ZNF577, ZNF674, ZNF7, ZNF732, ZNF747, ZNF789, ZNF790, ZNF81, ZNF814, ZNF850, ZRANB3, ZSCAN16,
ZSCAN20, ZSCAN22, ZSWIM1
